Set: PDLIM1
Species: Homo sapiens
Database: Harmonizome dataset Pathway Commons Protein-Protein Interactions
Description: PDZ and LIM domain 1. This gene encodes a member of the enigma protein family. The protein contains two protein interacting domains, a PDZ domain at the amino terminal end and one to three LIM domains at the carboxyl terminal. It is a cytoplasmic protein associated with the cytoskeleton. The protein may function as an adapter to bring other LIM-interacting proteins to the cytoskeleton. Pseudogenes associated with this gene are located on chromosomes 3, 14 and 17. [provided by RefSeq, Oct 2012] (NCBI Entrez Gene Database, 9124)
Link: http://www.ncbi.nlm.nih.gov/gene/9124
Set type: interacting protein
Association: protein-protein associations from low-throughput or high-throughput protein-protein interaction data
Measurement: association by data aggregation

Genes (22):
ACTN1, ACTN2, ACTN4, AGK, ARIH2, CLNS1A, EIF1B, ESR1, GFAP, HK2, IGBP1, MAPK6, NUBP1, PGS1, PITX2, PNPT1, RLIM, RPS6KA5, STK35, SUPT4H1, UBC, VIM
